Organism: Mus musculus
Source: Alliance of Genome Resources curated wild-type expression
Aspect: anatomical structure

Genes expressed here (43):
- Kremen1 (kringle containing transmembrane protein 1): (TS25, RNA in situ) PMID:21905163; (TS25, RNA in situ)
- Actg2 (actin, gamma 2, smooth muscle, enteric): (TS25, RNA in situ) PMID:21905163; (TS25, RNA in situ)
- Zeb2 (zinc finger E-box binding homeobox 2): (TS25, RNA in situ)
- Pelo (pelota mRNA surveillance and ribosome rescue factor): (TS25, RNA in situ); (TS25, RNA in situ) PMID:21905163
- Ebf3 (early B cell factor 3): (TS25, RNA in situ); (TS25, RNA in situ) PMID:21905163
- Wnt9a (WNT family member 9A): (TS25, RNA in situ)
- Cd24a (CD24a antigen): (TS25, RNA in situ) PMID:21905163; (TS25, RNA in situ)
- Wif1 (Wnt inhibitory factor 1): (TS25, RNA in situ)
- Wnt11 (WNT family member 11): (TS25, RNA in situ)
- Ilf3 (interleukin enhancer binding factor 3): (TS25, RNA in situ) PMID:21905163; (TS25, RNA in situ)
- Etv1 (ets variant 1): (TS25, RNA in situ); (TS25, RNA in situ) PMID:21905163
- Kit (Kit proto-oncogene receptor tyrosine kinase): (TS25, RNA in situ) PMID:21905163; (TS25, RNA in situ)
- Wdr77 (WD repeat domain 77): (TS25, RNA in situ); (TS25, RNA in situ) PMID:21905163
- Rnf187 (ring finger protein 187): (TS25, RNA in situ) PMID:21905163; (TS25, RNA in situ)
- Ror1 (receptor tyrosine kinase-like orphan receptor 1): (TS25, RNA in situ) PMID:21905163; (TS25, RNA in situ)
- Dnmt1 (DNA methyltransferase 1): (TS25, RNA in situ) PMID:21905163; (TS25, RNA in situ); 2 more
- Amhr2 (anti-Mullerian hormone type 2 receptor): (TS25, RNA in situ); (TS25, RNA in situ) PMID:21905163
- Lef1 (lymphoid enhancer binding factor 1): (TS25, RNA in situ); (TS25, RNA in situ) PMID:21905163
- Wnt1 (WNT family member 1): (TS25, RNA in situ)
- Wnt2 (WNT family member 2): (TS25, RNA in situ)
- Dnmt3b (DNA methyltransferase 3B): (TS24, RNA in situ); (TS23, RNA in situ)
- Cd44 (CD44 antigen): (TS25, RNA in situ)
- Adgre1 (adhesion G protein-coupled receptor E1): (TS25, RNA in situ); (TS25, RNA in situ) PMID:21905163
- Ror2 (receptor tyrosine kinase-like orphan receptor 2): (TS25, RNA in situ) PMID:21905163; (TS25, RNA in situ)
- Acta2 (actin alpha 2, smooth muscle, aorta): (TS25, RNA in situ); (TS25, RNA in situ) PMID:21905163
- Dnmt3a (DNA methyltransferase 3A): (TS24, RNA in situ); (TS23, RNA in situ); 2 more
- Wnt2b (wingless-type MMTV integration siteWNT): (TS25, RNA in situ)
- Itga4 (integrin alpha 4): (TS25, RNA in situ)
- Lrp5 (low density lipoprotein receptor-related protein 5): (TS25, RNA in situ) PMID:21905163; (TS25, RNA in situ)
- Sox10 (SRY (sex determining region Y)-box 10): (TS25, RNA in situ); (TS25, RNA in situ) PMID:21905163
- Lrp6 (low density lipoprotein receptor-related protein 6): (TS25, RNA in situ) PMID:21905163
- Rspo2 (R-spondin 2): (TS25, RNA in situ)
- Usf1 (upstream transcription factor 1): (TS23, RNA in situ)
- Rac1 (Rac family small GTPase 1): (TS25, RNA in situ); (TS25, RNA in situ) PMID:21905163
- Ddr2 (discoidin domain receptor family, member 2): (TS25, RNA in situ) PMID:21905163; (TS25, RNA in situ)
- Krt20 (keratin 20): (TS25, RNA in situ) PMID:21905163; (TS25, RNA in situ)
- Ptk2 (PTK2 protein tyrosine kinase 2): (TS25, RNA in situ) PMID:21905163; (TS25, RNA in situ)
- Mbd2 (methyl-CpG binding domain protein 2): (TS25, RNA in situ)
- Rspo4 (R-spondin 4): (TS25, RNA in situ)
- Kdm1a (lysine (K)-specific demethylase 1A): (TS24, RNA in situ); (TS25, RNA in situ) PMID:21905163; 2 more
- Fgf9 (fibroblast growth factor 9): (TS25, RNA in situ); (TS25, RNA in situ) PMID:21905163
- Mif (macrophage migration inhibitory factor (glycosylation-inhibiting factor)): (TS25, RNA in situ); (TS25, RNA in situ) PMID:21905163
- Bmi1 (Bmi1 proto-oncogene, polycomb ring finger): (TS25, RNA in situ) PMID:21905163; (TS25, RNA in situ)

Structure: muscle layer of ventral pelvic urethra of female
The muscle layer of ventral pelvic urethra of female (TS:23-TS:27). The thicker layer of smooth muscle towards the outside of the pelvic urethra. Subdivided into dorsal/ventral (to TS:27).
Identifier: EMAPA:31559
Parent terms: part of muscle layer of pelvic urethra of female
